Organism: Homo sapiens
Source: miEAA, miRPathDB GO Biological process mature

microRNAs (6):
- hsa-miR-126-3p
- hsa-miR-199a-5p
- hsa-miR-21-5p
- hsa-miR-487a-3p
- hsa-miR-9-5p
- hsa-miR-92a-3p

microRNA set: regulation of axon extension
